Organism: Homo sapiens
Source: Harmonizome dataset DISEASES Experimental Gene-Disease Association Evidence Scores
Set type: disease
Association: gene-disease associations by integrating evidence from experimental studies
Measurement: genetic association by data aggregation from genome-wide association and other genetic association studies

Genes (12):
- TIPARP (TCDD inducible poly(ADP-ribose) polymerase)
- BNC2 (basonuclin zinc finger protein 2)
- BABAM1 (BRISC and BRCA1 A complex member 1)
- HOXD3 (homeobox D3)
- HNF1B (HNF1 homeobox B)
- CHMP4C (charged multivesicular body protein 4C)
- MLLT10 (MLLT10 histone lysine methyltransferase DOT1L cofactor)
- ANKLE1 (ankyrin repeat and LEM domain containing 1)
- SKAP1 (src kinase associated phosphoprotein 1)
- WNT4 (Wnt family member 4)
- LUZP2 (leucine zipper protein 2)
- SFPQ (splicing factor proline and glutamine rich)

Set: female reproductive organ cancer
A reproductive organ cancer that is manifested in the female genitals. This includes organs such as the ovaries, fallopian tubes, uterus, cervix, vagina and vulva. (Human Disease Ontology, DOID_120)
